Organism: Candidozyma auris
Source: Gene Ontology annotations
Aspect: biological process
Evidence codes: IEA electronic annotation

Genes annotated directly (3):
- B9J08_001007: acts upstream of or within, IEA
- B9J08_001354: acts upstream of or within, IEA
- B9J08_003990: acts upstream of or within, IEA

Further genes annotated to more specific terms (1):
B9J08_003087

GO term: transcription initiation at RNA polymerase I promoter
A transcription initiation process that takes place at a RNA polymerase I gene promoter. Ribosomal RNAs (rRNA) genes are transcribed by RNA polymerase I.
Identifier: GO:0006361
Synonyms: transcription initiation from Pol I promoter; transcription initiation from RNA polymerase I promoter
Parent terms: is a DNA-templated transcription initiation; part of transcription by RNA polymerase I
Child terms with annotated genes: RNA polymerase I preinitiation complex assembly (1)
